regulation of extracellular matrix organization
Bos taurus, Gene Ontology annotations

Any process that modulates the frequency, rate or extent of extracellular matrix organization.

Identifier: GO:1903053
Synonyms: regulation of extracellular matrix organisation
Parent terms: is a regulation of cellular component organization
Regulates: regulates extracellular matrix organization
Child terms with annotated genes: regulation of extracellular matrix constituent secretion (3); regulation of extracellular matrix disassembly (11); regulation of extracellular matrix assembly (6); negative regulation of extracellular matrix organization (10); positive regulation of extracellular matrix organization (14); regulation of collagen fibril organization (8)
Aspect: biological process
Evidence codes: IBA biological aspect of ancestor; IEA electronic annotation; ISS sequence or structural similarity

Genes annotated directly (3):
- RECK (reversion inducing cysteine rich protein with kazal motifs): involved in, IEA
- ANGPTL7 (angiopoietin like 7): involved in, ISS; IBA; IEA
- ZNF469 (zinc finger protein 469): involved in, IEA

Further genes annotated to more specific terms (25):
IL6 IER3IP1 NDRG4 CHADL DDR2 EFEMP2 PLAUR TNXB PLAU RB1 POPDC1 EMILIN1 NOTCH1 SMAD3 TNFRSF1A DDR1 DCN FGFR4 FAP COLGALT1 DPP4 TGFBR3 AEBP1 GDPD2 MELTF
